Organism: Mus musculus
Source: Mouse Genome Informatics, Mammalian Phenotype annotations of single-gene genotypes

Genes whose perturbation gives this phenotype (1):
- Ermp1 (endoplasmic reticulum metallopeptidase 1): Ermp1<b2b2633Clo>/Ermp1<b2b2633Clo>

Phenotype: double outlet right ventricle, noncommitted ventricular septal defect
a form of DORV in which the ventricular septal defect is distant from both the aorta and pulmonary artery and blood mixes in the right ventricle before entering these vessels, with the majority of deoxygenated blood entering the aorta
Identifier: MP:0011670
Synonyms: double outlet right ventricle, ventricular septal defect uncommitted
Parent terms: is a double outlet right ventricle
